# PMC6338737-41598 2018 36135 MOESM7 ESM.xlsx-Protein Up-Gene Name

Organism: Homo sapiens
Source: Enrichr library Rummagene signatures
Set type: gene sets mined from supplementary tables of open-access papers
Resource: https://rummagene.com/

Labelled up (187):
AAK1, AAR2, ARHGAP15, ARIH2, AS3MT, ASCC3, ATG7, ATP11C, ATP2B4, ATP5MG, ATP5MGL, AURKA, B2M, BAIAP2, BCAS3, BCHE, BEND3, BIRC5, BPTF, BUB1B, CA8, CCDC90B, CCM2, CD5, CDC20,
CDK17, CDS2, CEP41, CKAP2, COA7, COXFA4, CPSF4, CTSD, DENR, DERA, DIAPH1, DLGAP4, DNAJB12, DNAJC19, DTX1, EHMT1, EIF2B4, EMC7, ENDOD1, EPB41L2, EPM2AIP1, ERBIN, ERC1, ERCC6L, EXOC8,
FADS2, FDFT1, FHL1, FRMD4B, FTH1, GAN, GCAT, GINS3, GLIPR2, GMFB, GMPPA, GPX1, GTF2E1, HAUS6, HERC2, HMGCL, HMGCS1, HMMR, HSPB1, HSPH1, HTRA2, IKBKB, INCENP, ITM2C, KANK4,
KCTD12, KCTD20, KCTD9, KGD4, KIF11, KIF21A, KIF23, KIFC1, LCP2, LDLR, LGMN, LIMA1, LRSAM1, LYPLA2, MAP1A, MAP1S, MAP2K4, MED15, MED17, MED18, MICAL1, MIF, MMAB, MNAT1, MOCS2,
MOV10, MRPL13, MSMO1, MTMR3, MVK, MYO1G, NDUFA11, NFKB1, NME3, NQO2, NRBF2, NUP42, NUTF2, NVL, NXN, OSTF1, PCYT1A, PDCL3, PDP1, PDPR, PHKA2, PIR, PLGRKT, PLK1, PPIG,
PPP1R12C, PPP1R9B, PRC1, PRKCI, PRKD2, PTGES3, PXN, RAB27A, RABGAP1, RABGGTA, RBM3, RER1, REXO4, RNF168, RNF2, RNF25, RPS27L, RPTOR, RRAGC, SCFD2, SESN2, SLC12A2, SLC30A7, SMAP2, SMIM12,
SMPD3, SOAT1, SPAG5, SPAST, SPC25, STEEP1, STK17B, SUMF2, SUN2, SYNE2, TACC3, TATDN1, TAX1BP3, TIGAR, TK1, TMED7, TMED7-TICAM2, TMX4, TP53, TRAPPC10, TRIM21, TRIM23, TSHZ3, TSLIG3A, TTC9C,
UBE2I, UGDH, UQCRB, UTRN, VAMP7, VCL, VPS28, WDR46, WDR6, ZBTB21, ZNF318, ZYX

Study: PMC6338737
